GO term: modified amino acid catabolic process
Species: Homo sapiens
Database: Gene Ontology annotations
Description: The chemical reactions and pathways resulting in the breakdown of compounds derived from amino acids, organic acids containing one or more amino substituents.
Identifier: GO:0042219
Synonyms: amino acid derivative catabolic process; cellular amino acid derivative breakdown; cellular amino acid derivative catabolic process; cellular amino acid derivative catabolism; cellular amino acid derivative degradation; cellular modified amino acid breakdown
Parent terms: is a modified amino acid metabolic process; is a catabolic process
Child terms with annotated genes: amino-acid betaine catabolic process (3); phosphatidylserine catabolic process (4); glutathione catabolic process (13); folic acid-containing compound catabolic process (4); trans-4-hydroxy-L-proline catabolic process (5); prenylcysteine catabolic process (2); thyroid hormone catabolic process (3)
Aspect: biological process
Evidence codes: IDA direct assay

Genes annotated directly (1):
- GGACT (gamma-glutamylamine cyclotransferase): involved in, IDA PMID:20110353

Further genes annotated to more specific terms (34):
- ALDH4A1 (aldehyde dehydrogenase 4 family member A1)
- ABHD16B (abhydrolase domain containing 16B)
- PRODH2 (proline dehydrogenase 2)
- GGT5 (gamma-glutamyltransferase 5)
- CHAC2 (ChaC glutathione specific gamma-glutamylcyclotransferase 2)
- DIO3 (iodothyronine deiodinase 3)
- GGTLC1 (gamma-glutamyltransferase light chain 1)
- PCYOX1L (prenylcysteine oxidase 1 like)
- ABHD16A (abhydrolase domain containing 16A, phospholipase)
- DPEP1 (dipeptidase 1)
- ABHD12B (abhydrolase domain containing 12B)
- MTHFS (methenyltetrahydrofolate synthetase)
- GGT1 (gamma-glutamyltransferase 1)
- GGTLC2 (gamma-glutamyltransferase light chain 2)
- OPLAH (5-oxoprolinase, ATP-hydrolysing)
- CHAC1 (ChaC glutathione specific gamma-glutamylcyclotransferase 1)
- GGTLC3 (gamma-glutamyltransferase light chain family member 3)
- GGT2P (gamma-glutamyltransferase 2, pseudogene)
- BHMT (betaine--homocysteine S-methyltransferase)
- ABHD12 (abhydrolase domain containing 12, lysophospholipase)
- PRODH (proline dehydrogenase 1)
- DIO2 (iodothyronine deiodinase 2)
- GGT3P (gamma-glutamyltransferase 3 pseudogene)
- ACADL (acyl-CoA dehydrogenase long chain)
- DIO1 (iodothyronine deiodinase 1)
- CNDP2 (carnosine dipeptidase 2)
- ALDH1L2 (aldehyde dehydrogenase 1 family member L2)
- GGT7 (gamma-glutamyltransferase 7)
- DMGDH (dimethylglycine dehydrogenase)
- GOT2 (glutamic-oxaloacetic transaminase 2)
- AASDHPPT (aminoadipate-semialdehyde dehydrogenase-phosphopantetheinyl transferase)
- HOGA1 (4-hydroxy-2-oxoglutarate aldolase 1)
- PCYOX1 (prenylcysteine oxidase 1)
- ALDH1L1 (aldehyde dehydrogenase 1 family member L1)
